Organism: Rattus norvegicus
Source: SMPDB, Enrichment Map gene sets
Note: members projected from human orthologs

Genes (25):
Alox15b, Cyp2b2, Cyp4f4, Tbxas1, Akr1c3, Gpx1, Alox5, Ptgs2, Cyp4f17, Ptgis, Ptgds, Cyp2e1, Ptges, Lta4h, Alox12b, Cbr1, Cyp4f18, Alox12, Cyp2j4, Alox15, Ephx2, Prxl2b, Cyp2u1, Ltc4s, Ptgs1

Pathway: Bromfenac Action Pathway
Identifier: SMP0000102
